Organism: Drosophila melanogaster
Source: FlyEnrichr library GO Biological Process 2018
Set type: genes annotated to a Gene Ontology biological process

Genes (16):
- CG18048 (uncharacterized protein)
- CG18528 (uncharacterized protein)
- CG18596 (uncharacterized protein)
- CG32281 (uncharacterized protein)
- CG3368 (uncharacterized protein)
- CG34195 (uncharacterized protein)
- CG4045 (uncharacterized protein)
- CG4610 (uncharacterized protein)
- Mt2 (Methyltransferase 2)
- Nsun2 (NOP2-Sun domain family, member 2)
- THADA (THADA)
- Trm1 (tRNA methyltransferase 1)
- Trm7-32 (tRNA methyltransferase 7-32)
- Trm7-34 (tRNA methyltransferase 7-34)
- Trmt112 (tRNA methyltransferase subunit 11-2)
- Trmt61 (tRNA methyltransferase 61)

Set: tRNA methylation (GO:0030488)
